Organism: Arabidopsis thaliana
Source: Gene Ontology annotations
Aspect: molecular function
Evidence codes: IEA electronic annotation

Genes annotated directly: enables, IEA (4):
- ARD3
- ARD1
- ARD4 (RmlC-like cupins superfamily protein)
- ATARD2 (RmlC-like cupins superfamily protein)

GO term: acireductone dioxygenase (Ni2+-requiring) activity
Catalysis of the reaction: 1,2-dihydroxy-5-(methylthio)pent-1-en-3-one + O2 = 3-(methylthio)propanoate + CO + formate.
Identifier: GO:0010308
Parent terms: is a oxidoreductase activity, acting on single donors with incorporation of molecular oxygen, incorporation of two atoms of oxygen
